Organism: Homo sapiens
Source: Harmonizome dataset Pathway Commons Protein-Protein Interactions
Set type: interacting protein
Association: protein-protein associations from low-throughput or high-throughput protein-protein interaction data
Measurement: association by data aggregation

Genes (6):
BAG3 HNF4A ONECUT1 PRKACA PRKCA UBC

Set: GSTA4
glutathione S-transferase alpha 4. Cytosolic and membrane-bound forms of glutathione S-transferase are encoded by two distinct supergene families. These enzymes are involved in cellular defense against toxic, carcinogenic, and pharmacologically active electrophilic compounds. At present, eight distinct classes of the soluble cytoplasmic mammalian glutathione S-transferases have been identified: alpha, kappa, mu, omega, pi, sigma, theta and zeta. This gene encodes a glutathione S-tranferase belonging to the alpha class. The alpha class genes, which are located in a cluster on chromosome 6, are highly related and encode enzymes with glutathione peroxidase activity that function in the detoxification of lipid peroxidation products. Reactive electrophiles produced by oxidative metabolism have been linked to a number of degenerative diseases including Parkinson's disease, Alzheimer's disease, cataract formation, and atherosclerosis. [provided by RefSeq, Jul 2008] (NCBI Entrez Gene Database, 2941)
Link: http://www.ncbi.nlm.nih.gov/gene/2941
